Set: polyol metabolic process
Species: Homo sapiens
Database: Harmonizome dataset GO Biological Process Annotations 2025
Description: The chemical reactions and pathways involving a polyol, any alcohol containing three or more hydroxyl groups attached to saturated carbon atoms. (Gene Ontology, GO_0019751)
Link: http://amigo.geneontology.org/amigo/term/GO:0019751
Set type: biological process
Association: gene-biological process associations from curated gene annotations
Measurement: association by literature curation

Genes (18):
IMPA2 PPIP5K2 IP6K3 INPP5J OCRL MINPP1 SYNJ1 IMPA1 IPPK INPP5B IP6K1 INPP4A INPP4B IP6K2 IPMK PPIP5K1 INPP5A SLC5A3
